GO term: post-translational protein targeting to endoplasmic reticulum membrane
Species: Sus scrofa
Database: Gene Ontology annotations
Description: The targeting of proteins to a membrane that occurs after their translation. Some secretory proteins exhibit posttranslational transport into the endoplasmic reticulum (ER) lumen: they are synthesized in their entirety on free cytosolic ribosomes and then released into the cytosol, where they are bound by chaperones which keep them in an unfolded state, and subsequently are translocated across the ER membrane.
Identifier: GO:0006620
Synonyms: posttranslational endoplasmic reticulum membrane targeting; posttranslational endoplasmic reticulum protein-membrane targeting; posttranslational protein endoplasmic reticulum membrane targeting; posttranslational protein targeting to endoplasmic reticulum membrane; posttranslational protein targeting to ER membrane; SRP-independent endoplasmic reticulum protein-membrane targeting
Parent terms: is a protein targeting to membrane; is a protein targeting to ER
Child terms with annotated genes: post-translational protein targeting to membrane, translocation (6)
Aspect: biological process
Evidence codes: IBA biological aspect of ancestor; IEA electronic annotation

Genes annotated directly (3):
- SEC63 (SEC63 homolog, protein translocation regulator): involved in, IBA; IEA
- SGTA (small glutamine rich tetratricopeptide repeat co-chaperone alpha): involved in, IBA
- SGTB (small glutamine rich tetratricopeptide repeat co-chaperone beta): involved in, IBA

Genes annotated directly: involved in, IEA (4):
- CHMP4A (charged multivesicular body protein 4A)
- BAG6 (BAG cochaperone 6)
- ISG15 (ISG15 ubiquitin like modifier)
- SLC10A3 (solute carrier family 10 member 3)

Further genes annotated to more specific terms (5):
SEC61G SEC61A1 HSPA5 SEC62 SEC61B
